Organism: Xenopus tropicalis
Source: Gene Ontology annotations
Aspect: biological process
Evidence codes: IMP mutant phenotype

Genes annotated directly (1):
- bcor (BCL6 corepressor): acts upstream of or within, IMP PMID:17517692

GO term: determination of digestive tract left/right asymmetry
Determination of the asymmetric location of various parts of the digestive tract with respect to the left and right halves of the organism. The digestive tract is the anatomical structure through which food passes and is processed.
Identifier: GO:0071907
Synonyms: determination of gut left/right asymmetry; determination of left/right asymmetry of the digestive tract
Parent terms: is a determination of left/right symmetry; part of digestive tract development
